Solanum nigrum: curated Gene Ontology annotations
Source: UniProt-GOA
Evidence codes: NAS non-traceable author statement; TAS traceable author statement

ferredoxin metabolic process (biological process, GO:0006124)
- P83582 (Ferredoxin): involved in, TAS PMID:12620316

electron transfer activity (molecular function, GO:0009055)
- P83582: enables, TAS PMID:12620316

ferrous iron binding (molecular function, GO:0008198)
- P83582: enables, NAS PMID:12620316

chloroplast (cellular component, GO:0009507)
- P83582: located in, TAS PMID:12620316
